nuclear polyadenylation-dependent rRNA catabolic process
Saccharomyces cerevisiae S288C, Gene Ontology annotations

The chemical reactions and pathways occurring in the nucleus and resulting in the breakdown of a ribosomal RNA (rRNA) molecule, including RNA fragments released as part of processing the primary transcript into multiple mature rRNA species, initiated by the enzymatic addition of a sequence of adenylyl residues (polyadenylation) at the 3' end the target rRNA.

Identifier: GO:0071035
Parent terms: is a nuclear RNA surveillance
Aspect: biological process
Evidence codes: IBA biological aspect of ancestor; IEA electronic annotation; IGI genetic interaction; IMP mutant phenotype

Genes annotated directly (19):
- AIR1 (TRAMP complex RNA-binding subunit): involved in, IGI with AIR2 PMID:15935758; IGI with AIR2 PMID:18007593; IBA
- AIR2 (TRAMP complex RNA-binding subunit): involved in, IGI with AIR1 PMID:15935758; IGI with AIR1 PMID:18007593; IBA
- CSL4 (exosome non-catalytic core subunit CSL4): involved in, IMP PMID:10465791
- DIS3 (exosome catalytic subunit DIS3): involved in, IMP PMID:16431988; IMP PMID:18940861
- LRP1 (Lrp1p): involved in, IMP PMID:12972615; IGI with MPP6 PMID:18591258
- MPP6 (Mpp6p): involved in, IGI with LRP1 PMID:18591258
- MTR3 (exosome non-catalytic core subunit MTR3): involved in, IMP PMID:10465791; IMP PMID:18007593
- MTR4 (ATP-dependent RNA helicase MTR4): involved in, IMP PMID:16374505; IMP PMID:18940861
- PAP2 (non-canonical poly(A) polymerase PAP2): involved in, IGI with TRF5 PMID:15935758; IMP PMID:15935758; IMP PMID:16431988; IGI with SDA1 PMID:16541108; 2 more
- RAI1 (decapping nuclease): involved in, IMP PMID:16131592
- RAT1 (ssRNA exonuclease RAT1): involved in, IMP PMID:16131592
- RRP4 (exosome non-catalytic core subunit RRP4): involved in, IMP PMID:10465791; IBA
- RRP40 (exosome non-catalytic core subunit RRP40): involved in, IMP PMID:10465791; IBA
- RRP42 (exosome non-catalytic core subunit RRP42): involved in, IBA
- RRP43 (exosome non-catalytic core subunit RRP43): involved in, IMP PMID:18940861; IBA
- RRP45 (exosome non-catalytic core subunit RRP45): involved in, IMP PMID:10465791; IBA
- RRP46 (exosome non-catalytic core subunit RRP46): involved in, IMP PMID:10465791
- RRP6 (exosome nuclease subunit RRP6): involved in, IMP PMID:10465791; IMP PMID:15173578; IMP PMID:15572680; IMP PMID:16431988; 4 more
- TRF5 (non-canonical poly(A) polymerase TRF5): involved in, IGI with PAP2 PMID:15935758; IMP PMID:15935758; IGI with UTP20 PMID:17652137; IGI with UTP10 PMID:17652137; 2 more
